Organism: Xenopus tropicalis
Source: Gene Ontology annotations
Aspect: biological process
Evidence codes: IBA biological aspect of ancestor

Genes annotated directly (1):
- ift56 (intraflagellar transport 56): involved in, IBA

GO term: intraciliary anterograde transport
The directed movement of large protein complexes along microtubules from the cell body toward the tip of a cilium (also called flagellum), mediated by motor proteins.
Identifier: GO:0035720
Synonyms: intraflagellar anterograde transport
Parent terms: is a intraciliary transport
